# GO0007271 synaptic transmission cholinergic

Organism: Homo sapiens
Source: miEAA, miRWalk GO mature

microRNAs (3):
hsa-miR-335-5p hsa-miR-98-5p hsa-miR-26b-5p
